autosomal recessive thrombophilia due to protein S deficiency
Homo sapiens, Rat Genome Database disease ontology annotations

A protein S deficiency characterized by thrombosis and secondary hemorrhage usually beginning in early infancy that has material basis in homozygous or compound heterozygous mutation in the PROS1 gene on chromosome 3q11.1.

Identifier: DOID:0111905
Synonyms: autosomal recessive thrombophilia due to congenital protein S deficiency; Hereditary Thrombophilia, due to Protein S Deficiency, Autosomal Recessive; severe hereditary thrombophilia due to congenital protein S deficiency; THPH6
Parent terms: is a autosomal recessive disease; is a protein S deficiency
Evidence codes: EXP inferred from experiment; IAGP association of genotype and phenotype

Genes annotated directly (1):
- PROS1 (protein S): EXP from CTD; IAGP from ClinVar; IAGP from OMIM; 34 more
